Organism: Homo sapiens
Source: Harmonizome dataset HMDB Metabolites of Enzymes
Set type: metabolite
Association: protein-metabolite associations by manual literature curation
Measurement: association by literature curation

Genes (34):
APOA1, APOA4, APOA5, APOB, APOC3, APOE, CD36, CEL, CES1, CETP, CPT1A, CPT1B, CPT2, DGAT1, DGAT2, LIPA, LIPC, LIPE, LIPF, LIPG, LPL, MGLL, MOGAT1, MOGAT2, MOGAT3,
MTTP, P4HB, PLB1, PNLIP, PNLIPRP1, PNLIPRP2, PNPLA3, PNPLA4, SLC27A1

Gene list: TG(18:1(11Z)/20:2n6/18:3(9Z,12Z,15Z))
Link: http://www.hmdb.ca/metabolites/HMDB49443
